Gene set: Human adenovirus D8 DNA binding protein (gene: E2A)
Species: Homo sapiens
Database: Enrichr library Virus-Host PPI P-HIPSTer 2020
Set type: human proteins that interact, or are predicted to interact, with a virus or viral protein
Resource: http://phipster.org/

Genes (28):
APP, BAG3, CDC23, CDK2, CHERP, CSNK2A1, CTNNB1, EP300, FN1, GRB2, H2AC4, H2AC7, H2BC21, H4C1, HLA-C, NPM1, PRPF40A, SFN, SRC, TCERG1, UBC, UBD, YWHAB, YWHAE, YWHAG,
YWHAH, YWHAQ, YWHAZ
